Organism: Homo sapiens
Source: Harmonizome dataset PFOCR Pathway Figure Associations 2023
Set type: pathway

Genes (7):
- CBS (cystathionine beta-synthase)
- GART (phosphoribosylglycinamide formyltransferase, phosphoribosylglycinamide synthetase, phosphoribosylaminoimidazole synthetase)
- TYMS (thymidylate synthetase)
- MTRR (5-methyltetrahydrofolate-homocysteine methyltransferase reductase)
- MTR (5-methyltetrahydrofolate-homocysteine methyltransferase)
- MTHFR (methylenetetrahydrofolate reductase)
- RFC1 (replication factor C subunit 1)

Set: PMC2949778__F1
Folate metabolic pathway (Pathway Figure Optical Character Recognition, )
Study: PMC2949778
Link: https://pfocr.wikipathways.org/figures/PMC2949778__F1.html
